ALDOA
Homo sapiens, Enrichr library huMAP

Set type: proteins that physically interact with the named protein or belong to its complex
Resource: http://proteincomplexes.org/

Genes (9):
- GORASP2 (golgi reassembly stacking protein 2)
- PGP (phosphoglycolate phosphatase)
- GPD1L (glycerol-3-phosphate dehydrogenase 1 like)
- ALDOC (aldolase, fructose-bisphosphate C)
- GSTO2 (glutathione S-transferase omega 2)
- GALE (UDP-galactose-4-epimerase)
- PGD (phosphogluconate dehydrogenase)
- PREP (prolyl endopeptidase)
- ISYNA1 (inositol-3-phosphate synthase 1)
